regulation of gene expression, epigenetic
Homo sapiens, Harmonizome dataset GO Biological Process Annotations 2015

Any process that modulates the frequency, rate or extent of gene expression; the process is mitotically or meiotically heritable, or is stably self-propagated in the cytoplasm of a resting cell, and does not entail a change in DNA sequence. (Gene Ontology, GO_0040029)

Link: http://amigo.geneontology.org/amigo/term/GO:0040029
Set type: biological process

Genes (179):
PIWIL2, ALKBH1, TRDMT1, CNOT8, ALKBH2, GATAD2A, GSK3B, ASF1A, EIF1, LIMD1, EZH2, KMT2D, POLR2H, SUDS3, POLR2K, HELLS, TDRD5, MGMT, MACROH2A2, TET2, SLC50A1, DNMT3L, POLR1H, SIN3A, ALKBH3,
MNAT1, TNRC6A, RLIM, APOBEC3F, HMGA1, CREBZF, POLR1A, SAP130, MBD2, SMARCD1, APOBEC3C, GLMN, BAHD1, HDAC6, UPF1, MAEL, CDK7, RBBP4, SAP18, TAF1C, AICDA, UHRF1, SMCHD1, POLR1G, KMT2E,
TDRKH, PIWIL4, EED, GNAS, PADI2, ATAD2B, AGO4, POLR2F, IGF2, JARID2, HDAC4, PHF8, MTA1, TAF1B, SIRT4, PLD6, AGO1, CHEK1, KDM1B, ARID4B, ATRX, CNOT1, TNP1, POLR1E, ERCC2,
TBP, CNOT6, POLR2E, BAZ2A, EXOSC10, HDAC5, ASZ1, FTO, GPX1, PHF1, EHMT1, GSK3A, DIRAS3, TRIM27, SIRT1, RBBP7, ZFP57, FOS, IFI16, CELF1, ZNF335, HAT1, MTF2, KMT2A, SIRT2,
PHF2, MACROH2A1, GTF2H4, UBR2, RRP8, TAF1A, AJUBA, PRMT7, PICK1, BAZ1B, ERCC3, SUZ12, KMT2B, HDAC1, FKBP6, KLF2, WTIP, POLR1F, APOBEC1, APOBEC2, TDRD12, DMAP1, TDRD9, ATF7IP, ATAD2,
SMARCA4, HEMK1, DNMT1, HDAC2, CTCFL, SAP30BP, APEX1, BRCA1, AGO2, SAP30L, SIRT5, DNMT3B, ARID1B, TNRC6B, POLR1C, MTA2, TET1, MTRR, TDRD1, TNRC6C, MBD3, SPI1, POLR1B, TTF1, GTF2H3,
POLR2L, CCNH, SUV39H1, AGO3, ARID4A, POLR1D, PHF19, TFAP2C, KCNQ1, CNOT7, SMARCA5, TRIM28, PRDM14, WBP2, AEBP2, MECP2, UBTF, DOT1L, ARID1A, TET3, DNMT3A, TNRC18, TDG, EPC1, GTF2H1,
CTCF, EHMT2, SAP30, TAF1D
